# cell wall modification involved in multidimensional cell growth

Organism: Arabidopsis thaliana
Source: Gene Ontology annotations
Aspect: biological process
Evidence codes: IBA biological aspect of ancestor; IMP mutant phenotype

The series of events resulting in chemical or structural changes to existing cell walls and contribute to multidimensional cell growth.

Genes annotated directly (4):
- GH9B1 (glycosyl hydrolase 9B1): acts upstream of or within, IMP PMID:12602880
- JP630 (BURP domain-containing protein): involved in, IBA
- PG2 (polygalacturonase 2): acts upstream of or within, IMP PMID:26106400 | involved in, IBA
- PMR6 (Pectin lyase-like superfamily protein): acts upstream of or within, IMP PMID:12215508

Further genes annotated to more specific terms (8):
AT1G48100, GASA6, KOB1, XTH33, EXPA1, AT3G12977, NAC025, EXPA2

Identifier: GO:0042547
Synonyms: cell wall modification during cell expansion
Parent terms: is a cell wall modification; part of multidimensional cell growth
Child terms with annotated genes: plant-type cell wall modification involved in multidimensional cell growth (8)
